Organism: Aspergillus nidulans FGSC A4
Source: Gene Ontology annotations
Aspect: biological process
Evidence codes: IBA biological aspect of ancestor

Genes annotated directly (1):
- ANIA_02141 (protein nimU): involved in, IBA

Further genes annotated to more specific terms (1):
pxr1

GO term: regulation of telomere maintenance via telomerase
Any process that modulates the frequency, rate or extent of the addition of telomeric repeats by telomerase.
Identifier: GO:0032210
Parent terms: is a regulation of telomere maintenance via telomere lengthening; is a regulation of DNA biosynthetic process
Regulates: regulates telomere maintenance via telomerase
Child terms with annotated genes: negative regulation of telomere maintenance via telomerase (1)
